Organism: Homo sapiens
Source: Harmonizome dataset HMDB Metabolites of Enzymes
Set type: metabolite
Association: protein-metabolite associations by manual literature curation
Measurement: association by literature curation

Genes (34):
- APOA1 (apolipoprotein A1)
- APOA4 (apolipoprotein A4)
- APOA5 (apolipoprotein A5)
- APOB (apolipoprotein B)
- APOC3 (apolipoprotein C3)
- APOE (apolipoprotein E)
- CD36 (CD36 molecule (CD36 blood group))
- CEL (carboxyl ester lipase)
- CES1 (carboxylesterase 1)
- CETP (cholesteryl ester transfer protein)
- CPT1A (carnitine palmitoyltransferase 1A)
- CPT1B (carnitine palmitoyltransferase 1B)
- CPT2 (carnitine palmitoyltransferase 2)
- DGAT1 (diacylglycerol O-acyltransferase 1)
- DGAT2 (diacylglycerol O-acyltransferase 2)
- LIPA (lipase A, lysosomal acid type)
- LIPC (lipase C, hepatic type)
- LIPE (lipase E, hormone sensitive type)
- LIPF (lipase F, gastric type)
- LIPG (lipase G, endothelial type)
- LPL (lipoprotein lipase)
- MGLL (monoglyceride lipase)
- MOGAT1 (monoacylglycerol O-acyltransferase 1)
- MOGAT2 (monoacylglycerol O-acyltransferase 2)
- MOGAT3 (monoacylglycerol O-acyltransferase 3)
- MTTP (microsomal triglyceride transfer protein)
- P4HB (prolyl 4-hydroxylase subunit beta)
- PLB1 (phospholipase B1)
- PNLIP (pancreatic lipase)
- PNLIPRP1 (pancreatic lipase related protein 1)
- PNLIPRP2 (pancreatic lipase related protein 2 (gene/pseudogene))
- PNPLA3 (patatin like domain 3, 1-acylglycerol-3-phosphate O-acyltransferase)
- PNPLA4 (patatin like domain 4, phospholipase and triacylglycerol lipase)
- SLC27A1 (solute carrier family 27 member 1)

Gene set: TG(18:3(6Z,9Z,12Z)/20:2n6/22:2(13Z,16Z))
Link: http://www.hmdb.ca/metabolites/HMDB53087
